peptidyl-lysine hydroxylation (GO:0017185)
Homo sapiens, miEAA, GO Annotations indirect mature

microRNAs (32):
hsa-miR-149-5p, hsa-miR-98-5p, hsa-miR-615-3p, hsa-miR-20a-5p, hsa-miR-183-5p, hsa-miR-221-3p, hsa-miR-425-5p, hsa-miR-1260b, hsa-miR-15b-5p, hsa-miR-1226-3p, hsa-miR-21-5p, hsa-miR-663a, hsa-miR-421, hsa-miR-1-3p, hsa-miR-136-5p, hsa-miR-16-5p, hsa-miR-331-3p, hsa-miR-215-5p, hsa-miR-192-5p, hsa-let-7a-5p, hsa-miR-320b, hsa-miR-877-3p, hsa-miR-335-5p, hsa-miR-15a-5p, hsa-miR-1303,
hsa-miR-26b-5p, hsa-miR-195-5p, hsa-miR-124-3p, hsa-miR-155-5p, hsa-miR-23b-3p, hsa-miR-26a-5p, hsa-miR-484
